Organism: Homo sapiens
Source: Harmonizome dataset GO Biological Process Annotations 2025
Set type: biological process
Association: gene-biological process associations from curated gene annotations
Measurement: association by literature curation

Genes (108):
ACTBL2, ACTG1, ACTL8, ADGRB1, AFG3L2, AMIGO1, ANK3, APBB1, APLP1, APLP2, APP, ARHGAP35, ARHGEF7, ATOH1, ATOH7, BAIAP2, BCL11B, BHLHA15, BHLHE22, BHLHE23, BRSK1, BRSK2, CAMSAP2, CDK5, CDK5R1,
CNTN4, CRTAC1, CTNNA2, DCC, DHFR, DOCK7, DRD2, DSCAML1, EPHB2, EPHB3, FGFR2, FOLR2, GAP43, GPM6B, GRM7, ISL1, ISL2, KLF7, L1CAM, LLGL1, MAP1B, MAP1S, MAP7D2, MAPK8IP3, MAPT,
MARK2, METAP1, MGARP, MTR, NEFH, NEUROD1, NEUROD2, NEUROD4, NEUROD6, NEUROG1, NEUROG2, NEUROG3, NMNAT2, NRCAM, NREP, NTNG2, OLIG1, OLIG2, OLIG3, PARD3, PARD6B, PAX2, PLP1, PLPPR4, POTEE,
POTEF, POTEI, POTEJ, POU4F1, RAB10, RAB3A, RAB8A, RIPK2, RTN4, RTN4RL1, RTN4RL2, RYK, S100A6, S100B, SEMA5A, SHTN1, SLC25A46, SLITRK1, SLITRK2, SLITRK3, SLITRK4, SLITRK5, SLITRK6, SPG11, SPTBN4,
SSNA1, SVBP, TAOK2, TRIM46, VASH2, WNT7A, ZDHHC17, ZPR1

Gene set: axon development
The progression of an axon over time. Covers axonogenesis (de novo generation of an axon) and axon regeneration (regrowth), as well as processes pertaining to the progression of the axon over time (fasciculation and defasciculation). (Gene Ontology, GO_0061564)
Link: http://amigo.geneontology.org/amigo/term/GO:0061564
